negative regulation of iron export across plasma membrane
Macaca mulatta, Gene Ontology annotations

Any process that stops, prevents or reduces the frequency, rate or extent of export of iron ions from inside of a cell, across the plasma membrane and into the extracellular region.

Identifier: GO:1904039
Parent terms: is a negative regulation of iron ion transmembrane transport; is a regulation of iron export across plasma membrane
Regulates: negatively regulates iron ion export across plasma membrane
Aspect: biological process
Evidence codes: IEA electronic annotation

Genes annotated directly (1):
- HAMP (hepcidin antimicrobial peptide): involved in, IEA
